fibrillar collagen trimer (GO:0005583)
Mus musculus, miEAA, GO Annotations indirect mature

microRNAs (1):
- mmu-let-7e-5p
